Organism: Sus scrofa
Source: Gene Ontology annotations
Aspect: biological process
Evidence codes: IEA electronic annotation

Genes annotated directly (2):
- RIPK1 (receptor interacting serine/threonine kinase 1): involved in, IEA
- FASLG (Fas ligand): involved in, IEA

Further genes annotated to more specific terms (2):
- FAS
- GLI3 (GLI family zinc finger 3)

GO term: T cell apoptotic process
Any apoptotic process in a T cell, a type of lymphocyte whose defining characteristic is the expression of a T cell receptor complex.
Identifier: GO:0070231
Synonyms: programmed cell death of T cells by apoptosis; T lymphocyte apoptosis; T-cell apoptosis; T-lymphocyte apoptosis
Parent terms: is a lymphocyte apoptotic process
Child terms with annotated genes: activation-induced cell death of T cells (1); thymocyte apoptotic process (1)
